dynein complex binding
Danio rerio, Gene Ontology annotations

Binding to a dynein complex, a protein complex that contains two or three dynein heavy chains and several light chains, and has microtubule motor activity.

Identifier: GO:0070840
Parent terms: is a protein-containing complex binding
Aspect: molecular function
Evidence codes: IBA biological aspect of ancestor; IEA electronic annotation; IMP mutant phenotype; ISS sequence or structural similarity; TAS traceable author statement

Genes annotated directly (6):
- bicd1a (BICD cargo adaptor 1a): enables, TAS PMID:31541015; IEA; IBA
- cenpf (centromere protein F): enables, IEA; IBA
- dctn6 (dynactin subunit 6): enables, IBA
- dnaaf1 (dynein axonemal assembly factor 1): enables, IMP PMID:18385425; IBA
- ppp1r42 (protein phosphatase 1, regulatory subunit 42): enables, ISS
- si:dkeyp-115e12.6 (si:dkeyp-115e12.6): enables, IBA

Genes annotated directly: enables, IEA (4):
pafah1b1b pafah1b1a bicd2b bicd2a
